Disease: Autosomal dominant spastic paraplegia type 19
Species: Homo sapiens
Database: Orphanet rare diseases and associated genes
Description: A pure form of hereditary spastic paraplegia characterized by a slowly progressive and relatively benign spastic paraplegia presenting in adulthood with spastic gait, lower limb hyperreflexia, extensor plantar responses, bladder dysfunction (urinary urgency and/or incontinence), and mild sensory and motor peripheral neuropathy.
Identifier: ORPHA:100999
Parent terms: is a Autosomal dominant pure spastic paraplegia

Associated genes (1):
- SPG19 (spastic paraplegia 19 (autosomal dominant)): disease-causing germline mutation(s)
